GO term: monoatomic anion transmembrane transport
Species: Mus musculus
Database: Gene Ontology annotations
Description: The process in which a monoatomic anion is transported across a membrane. Monatomic anions (also called simple anions) are negatively charged ions consisting of exactly one atom.
Identifier: GO:0098656
Synonyms: anion transmembrane transport
Parent terms: is a monoatomic anion transport; is a monoatomic ion transmembrane transport
Child terms with annotated genes: chloride transmembrane transport (124); fluoride transmembrane transport (1); iodide transmembrane transport (2)
Aspect: biological process
Evidence codes: IBA biological aspect of ancestor; IDA direct assay; IEA electronic annotation; IMP mutant phenotype; ISO sequence orthology; ISS sequence or structural similarity

Genes annotated directly (10):
- Abcc3 (ATP-binding cassette, sub-family C member 3): involved in, ISO
- Lrrc8a (leucine rich repeat containing 8A VRAC subunit A): involved in, IDA PMID:29769723; IBA; IEA; ISO
- Lrrc8b (leucine rich repeat containing 8 family, member B): involved in, ISS; IBA; IEA; ISO
- Lrrc8c (leucine rich repeat containing 8 family, member C): involved in, IMP PMID:29769723; ISS; IBA; IEA; 1 more
- Lrrc8d (leucine rich repeat containing 8D): involved in, ISS; IBA; IEA; ISO
- Lrrc8e (leucine rich repeat containing 8 family, member E): involved in, ISS; IBA; IEA; ISO
- Panx1 (pannexin 1): involved in, IDA PMID:22311122
- Slc1a2 (solute carrier family 1 (glial high affinity glutamate transporter), member 2): acts upstream of or within, IDA PMID:24307171
- Slc1a7 (solute carrier family 1 (glutamate transporter), member 7): acts upstream of or within, IDA PMID:24307171
- Slc26a5 (solute carrier family 26, member 5): involved in, ISO; IEA

Genes annotated directly: involved in, IEA (23):
Slc13a1, Vdac3, Tmem87a, Slc17a3, Slc4a2, Slc4a3, Slc4a5, Slc4a9, Slc4a10, Slc4a4, Vdac2, Mcoln1, Vdac1, P2rx5, Gphr, Best3, Clcn2, Slc39a14, Mcoln3, Slc19a1, Slc1a6, Slc4a7, Aqp6

Further genes annotated to more specific terms (117):
Ano1, Ano10, Ano2, Ano4, Ano5, Ano6, Ano7, Ano8, Ano9, Apol10a, Apol10b, Apol11a, Apol11b, Apol7a, Apol7b, Apol7c, Apol7e, Apol8, Apol9a, Apol9b, Best1, Best2, Bsnd, Casr, Cftr,
Chgb, Chrm5, Clca1, Clca2, Clca3a1, Clca3a2, Clca3b, Clca4a, Clca4b, Clcc1, Clcn1, Clcn3, Clcn4, Clcn5, Clcn6, Clcn7, Clcnka, Clcnkb, Clic1, Clic3, Clic4, Clic5, Clic6, Gabra1, Gabra2,
Gabra3, Gabra4, Gabra5, Gabra6, Gabrb1, Gabrb2, Gabrb3, Gabrd, Gabre, Gabrg1, Gabrg2, Gabrg3, Gabrp, Gabrq, Gabrr1, Gabrr2, Gabrr3, Glra1, Glra2, Glra3, Glra4, Glrb, Kcnk1, Kcnk2, Mfsd8,
Nmur2, Oca2, Pacc1, Pcyox1, Slc12a1, Slc12a2, Slc12a3, Slc12a4, Slc12a5, Slc12a6, Slc12a7, Slc12a8, Slc12a9, Slc17a6, Slc17a7, Slc17a8, Slc1a1, Slc1a3, Slc1a4, Slc25a14, Slc25a27, Slc26a1, Slc26a10, Slc26a11, Slc26a2,
Slc26a3, Slc26a4, Slc26a6, Slc26a7, Slc26a8, Slc26a9, Slc4a1, Slc4a8, Slc5a5, Slc5a6, Slc6a1, Slc6a2, Tmc4, Ttyh1, Ttyh2, Ttyh3, Ucp2
